# RPF2

Organism: Saccharomyces cerevisiae
Source: YeastEnrichr library PPI Hubs BioGRID 2018
Set type: interaction partners of the named gene

Genes (296):
RPL5, RPS16A, RPS1A, RPL33A, ACK1, HRK1, NOC2, FRK1, HTZ1, RPL3, GPM1, MMS22, NOP12, PWP1, VAM6, BRX1, RPS5, SYP1, TOM1, RPS22B, RPL26B, SKI8, TEF4, MHP1, BUD21,
TEF2, CRM1, FPR3, NOP8, HHT1, TCO89, RPF2, NOP2, CHD1, RRS1, RPL15A, RPL27B, STM1, YHR214C-C, NIP7, IMP3, YOR142W-A, RPL12B, RPS4A, RLP7, RAT1, IPI1, NSA2, PKR1, RPL6B,
MSN4, RPL27A, RPL7A, BFR1, RIX1, YGR038C-B, SDA1, RPL19B, RPL8B, FCF1, NSP1, DBP10, RPL18A, UTP6, BCK1, RTK1, RPL9A, GIS2, EFT2, RPN1, TIF1, RIX7, GLC7, UTP14, RPS24B,
RPL38, HHT2, TIF2, RPL30, RPL37B, SAM50, CCR4, NOP1, YCR087C-A, YMR051C, YNL054W-A, NUG1, RPL36A, NHP6A, NOP4, RPS11A, ADH1, RPS8A, RPL6A, RPS4B, ENO2, THR1, YTM1, RPL19A, PDC1,
RPL7B, RPS13, RRP12, RPL12A, ACT1, OYE2, RPL35A, NOP58, NOP13, ASK10, THP3, PAB1, RPS18B, XRN1, SSF1, SET2, ABF2, RPL11B, RPL20B, RPS18A, RPS7B, RPS6B, MRT4, RPL16B, TAF12,
YPR158W-A, RPS6A, TPT1, YDR098C-B, KRR1, IMP4, SAT4, RPL21A, RPL10, UTP30, NSA1, RRP1, RPL11A, RRP17, RPL8A, NOP16, ALD6, RPL37A, SSE1, PAR32, ULP2, PUF6, GZF3, RPL4A, RLP24,
RPL14A, RPL4B, MAG2, RPS17B, MAK16, SMT3, RPL28, RPL35B, RPS0A, RPS17A, KIN4, YER159C-A, TEF1, RPL23A, YRA1, HTA1, ILV5, ELA1, RPL31B, RPS0B, HAS1, DBP9, EFT1, RPS8B, RPL39,
YAR010C, HMO1, NOC3, PGK1, RPL20A, ORC6, TMA7, MTR4, MAK11, ALB1, PUF3, ENP1, TDH3, RPL13B, IPI3, UTP11, RPL1B, SGV1, YML045W-A, SSA2, HCA4, NOG2, RRP15, HTB1, RTR1,
RPL17A, RPS14B, YEF3, NOP7, FPR4, RPS20, ARX1, SSA1, DNL4, MAK21, ESF1, TIF6, NOP53, YDR316W-A, EST1, RPS31, RPL34A, HTB2, RPL26A, YJR028W, RPL23B, SRO9, DRS1, RPC10, MPT5,
RPS7A, NOG1, RPP0, PRS1, SAS10, ECM16, BUD20, EBP2, LOC1, RRP5, SPT2, DBP7, RPL32, UBC9, RPS1B, RPL2B, NOP56, RPF1, RSA4, SPB4, CYC1, RPL31A, RAI1, HHF1, YEN1,
HER1, ERB1, RPL16A, NOP15, NOP10, YGR161C-C, RPL36B, RPL18B, SSB2, RPL1A, LCP5, RPS16B, NHP2, EGD2, CDC14, DIG1, HHF2, CIC1, NOP6, YBL028C, SNU13, HTA2, RPS11B, RPS9B, RPC82,
MBF1, RPA49, YDR261C-C, ORC1, YGR237C, YPR137C-A, RTC5, MUS81, NOC4, CDC19, FBA1, YBR012W-A, RPL14B, SPB1, RPL17B, PAL2, RPL25, RPL34B, SBP1, CGR1, RPS24A
